Organism: Homo sapiens
Source: Enrichr library Rummagene kinases
Set type: gene sets mined from supplementary tables of open-access papers
Resource: https://rummagene.com/

Genes (16):
- CDKN1A (cyclin dependent kinase inhibitor 1A)
- CREB1 (cAMP responsive element binding protein 1)
- FOXO3 (forkhead box O3)
- FOXO4 (forkhead box O4)
- GSK3A (glycogen synthase kinase 3 alpha)
- IRS1 (insulin receptor substrate 1)
- MDM2 (MDM2 proto-oncogene)
- NR4A1 (nuclear receptor subfamily 4 group A member 1)
- PDPK1 (3-phosphoinositide dependent protein kinase 1)
- PDPK2P (3-phosphoinositide dependent protein kinase 2, pseudogene)
- PHLPP1 (PH domain and leucine rich repeat protein phosphatase 1)
- PIK3CB (phosphatidylinositol-4,5-bisphosphate 3-kinase catalytic subunit beta)
- PIK3R1 (phosphoinositide-3-kinase regulatory subunit 1)
- PTEN (phosphatase and tensin homolog)
- THEM4 (thioesterase superfamily member 4)
- TRIB3 (tribbles pseudokinase 3)

Set: PMC10313934-mmc3.xlsx-REACTOME PI3K AKT ACTIVATION-Symbol AKT1
Study: PMC10313934
